DisGeNET Gene-Disease Associations
Organism: Homo sapiens
Source: Harmonizome
Gene-disease associations sourced from curated repositories, GWAS catalogues, animal models and the scientific literature

CYP7B1 (Congenital Bile Acid Synthesis Defect Type 3)
HSD3B2, POMC (Adrenal Gland Hyperplasia Ii)
BRAF, SMARCB1 (Epithelioid Malignant Peripheral Nerve Sheath Tumor)
KIT (Hidrocystoma)
SOX10 (Pigmented Actinic Keratosis)
CD44, FZD2, GPC6 (Omodysplasia)
FAM111A, SYVN1, TBCE, TBX1 (Kenny-Caffey Syndrome)
KERA (Other Congenital Corneal Malformations)
FGF23, VDR (Hypervitaminosis)
DICER1 (Nasal Chondromesenchymal Hamartoma)
EGFR, ERBB2, KIT, TP53 (Digital Papillary Eccrine Carcinoma Of Skin)
CDKN2A, CSF1 (Malignant Tenosynovial Giant Cell Tumor)
TTR (Amyloid Cardiomyopathy, Transthyretin-Related)
HUWE1 (Say Meyer Syndrome)
COL17A1 (Late-Onset Junctional Epidermolysis Bullosa)
ACTB, ADM, EPO, HMBS, POTEF, S100B (Severe Hypoxic Ischemic Encephalopathy)
PLOD3 (Bone Fragility With Contractures, Arterial Rupture, And Deafness)
CCR4 (Adult T-Cell Lymphoma/Leukaemia Refractory)
SNIP1 (Psychomotor Retardation, Epilepsy, And Craniofacial Dysmorphism)
CCDC154, TCIRG1 (Albers-Schonberg Disease, Autosomal Recessive)
KRT13, KRT14, KRT4 (Leukokeratosis, Hereditary Mucosal)
FUCA1 (Fucosidosis; OMIM mapping confirmed by DO. [SN]. (Human Disease Ontology, DOID_14500))
PIGA, PIGN, PIGT (Multiple Congenital Anomalies-Hypotonia-Seizures Syndrome)
BCL2, DICER1, DROSHA, HSD17B3, RNASE3 (Sertoli-Leydig Cell Tumor Of Ovary)
PRSS21, TRIM21 (Lupus Erythematosus, Subacute)
DHCR7, EBP, SC5D (Lathosterolosis; Lathosterolosis is an extremely rare inborn error of sterol biosynthesis characterized by facial dysmorphism, congenital anomalies (including limb and kidney anomalies), failure to thrive, developmental delay and liver disease. (Orphanet Rare Disease Ontology, Orphanet_46059))
TOX (Chronic Adult T-Cell Leukemia/Lymphoma)
APC, RUNX3 (Testicular Yolk Sac Tumour)
BCL2, BCL7A, TP53 (High Grade B-Cell Non-Hodgkin'S Lymphoma)
COL11A1, COL11A2, SLC35D1 (Fibrochondrogenesis)
